Gene set: ADRB1 -> Prostaglandin Generation
Species: Homo sapiens
Database: Enrichr library Elsevier Pathway Collection
Set type: genes taking part in a curated pathway
Resource: http://www.transgene.ru/disease-pathways/

Genes (11):
PLA2G4A, RAP1A, PTGDS, MAP2K1, MAPK3, MAPK1, BRAF, SRC, MAP2K2, GNAS, ADRB1
